Organism: Rattus norvegicus
Source: Rat Genome Database disease ontology annotations
Evidence codes: IEP expression pattern; ISO sequence orthology

Genes annotated directly (6):
- Hamp (hepcidin antimicrobial peptide): IEP PMID:25580431
- Ikzf1 (IKAROS family zinc finger 1): ISO from ClinVar PMID:28492532
- Pcnt (pericentrin): ISO from ClinVar
- Rpl11 (ribosomal protein L11): ISO from ClinVar PMID:19061985
- RT1-Bb (RT1 class II, locus Bb): susceptibility, ISO PMID:18689790
- RT1-Db1 (RT1 class II, locus Db1): susceptibility, ISO PMID:18689790

Further genes annotated to more specific terms (38):
- Rpsa (ribosomal protein SA)
- Mia (MIA SH3 domain containing)
- Gh1 (growth hormone 1)
- Rpl4 (ribosomal protein L4)
- Rpl26 (ribosomal protein L26)
- Rps29 (ribosomal protein S29)
- Rpl35a (ribosomal protein L35A)
- Klf1 (KLF transcription factor 1)
- Rpl19 (ribosomal protein L19)
- Znf780b (zinc finger protein 780B)
- Heatr3 (HEAT repeat containing 3)
- Epo (erythropoietin)
- Rpl35 (ribosomal protein L35)
- Phldb1 (pleckstrin homology-like domain, family B, member 1)
- Gata1 (GATA binding protein 1)
- Rps10 (ribosomal protein S10)
- Rpl31 (ribosomal protein L31)
- Rabac1 (Rab acceptor 1)
- Rpl9 (ribosomal protein L9)
- Rps24 (ribosomal protein S24)
- Rps15a (ribosomal protein S15a)
- Rpl27 (ribosomal protein L27)
- Rps20 (ribosomal protein S20)
- Cyp2a1 (cytochrome P450, family 2, subfamily a, polypeptide 1)
- Dipk1a (divergent protein kinase domain 1A)
- Rps27 (ribosomal protein S27)
- Flvcr1 (FLVCR choline and heme transporter 1)
- Plekhg2 (pleckstrin homology and RhoGEF domain containing G2)
- Rps19 (ribosomal protein S19)
- Rpl15 (ribosomal protein L15)
- Rps28 (ribosomal protein S28)
- Rps17 (ribosomal protein S17)
- Rpl5 (ribosomal protein L5)
- Rpl18 (ribosomal protein L18)
- Tsr2 (TSR2, ribosome maturation factor)
- Rps26 (ribosomal protein S26)
- Dyrk1b (dual specificity tyrosine phosphorylation regulated kinase 1B)
- Rps7 (ribosomal protein S7)

Disease: pure red-cell aplasia
A congenital hypoplastic anemia that is characterized by a normocytic normochromic anemia with severe reticulocytopenia and marked reduction or absence of erythroid precursors from the bone marrow.
Identifier: DOID:1340
Synonyms: erythrocyte aplasia; erythrocyte aplasias; primary red cell aplasia; red cell hypoplasia
Parent terms: is a congenital hypoplastic anemia
Child terms with annotated genes: Diamond-Blackfan anemia (40)
